regulation of polysaccharide biosynthetic process
Pseudomonas aeruginosa PAO1, Gene Ontology annotations

Any process that modulates the frequency, rate or extent of the chemical reactions and pathways resulting in the formation of polysaccharides.

Identifier: GO:0032885
Parent terms: is a regulation of macromolecule biosynthetic process; is a regulation of polysaccharide metabolic process; is a regulation of carbohydrate biosynthetic process
Regulates: regulates polysaccharide biosynthetic process
Aspect: biological process
Evidence codes: IBA biological aspect of ancestor; IDA direct assay; IMP mutant phenotype

Genes annotated directly (8):
- mucB (sigma factor AlgU regulator MucB): involved in, IMP PMID:9171421; IBA
- PA1494 (hypothetical protein): involved in, IMP PMID:24115673
- mucA (sigma factor AlgU negative regulator MucA): involved in, IMP PMID:8759866
- glmR (GlmR transcriptional regulator): involved in, IMP PMID:14982774
- amrZ (alginate and motility regulator Z): involved in, IMP PMID:10476040; IMP PMID:23354748
- mucC (positive regulator for alginate biosynthesis MucC): involved in, IMP PMID:8550474
- algU (RNA polymerase sigma factor AlgU): involved in, IMP PMID:14645293; IMP PMID:7928961
- ostA (organic solvent tolerance protein OstA): involved in, IDA PMID:29923820
